Organism: Homo sapiens
Source: ChEA3 tissue library, adipose
Content: genes co-expressed with the factor in samples of this tissue

Co-expressed genes (300):
TSLIG3B, RAB5A, PCNP, SNAP23, SGCB, SEPTIN7, NFYB, CTSO, HDHD2, UBL3, MORF4L1, PGRMC2, SEC63, NDFIP1, CNOT8, ARL2BP, PLSCR4, HSD17B11, DYNLT3, CCDC28A, SH3BGRL, ARMCX3, DCK, UBXN4, PPP2CB,
DYNC1LI2, RFXAP, HMGN4, AIDA, MSRB3, SMNDC1, PYROXD1, SEPTIN10, REEP5, ZRANB2, HMGB1, SEPTIN2, PTGES3, LMBRD1, GNB1, PIP4P2, CREBL2, UBA5, KIAA1143, FEZ2, LAPTM4A, ARHGAP42, YWHAB, RBM3, FBXL3,
SEC62, FAR1, TMEM168, AC069282.6, OCIAD1, TMEM237, SYPL1, RAB18, LEPROT, CMPK1, GABPA, SLC35B3, SGCE, CLEC2B, RPIA, SSPN, RAP1B, TSN, AKTIP, YAP1, VAMP4, ZC3H7A, CCNYL1, CDC16, DIPK1A,
RP11-568K15.1, HNMT, TMEM167B, ARLN, NEK7, TAB2, SACM1L, RAD23B, SSB, ZDHHC17, IRAK4, PLS3, PLEKHF2, TM9SF3, TFCP2, SRP9, HNRNPH2, KRAS, RHOQ, NEDD1, C4orf33, CHMP3, C11orf58, SMARCE1, LSM14A,
CHMP2B, RABL3, RAB14, SPCS2, CFL2, MEAF6, ATG4C, BCAP29, GNG2, OPN1SW, IGIP, TPRG1L, PSEN1, SUZ12, SLC71A2, UBTD2, GASK1B, HPF1, PCMTD2, CAV1, SLU7, AP1S2, NCBP2, PHF10, ACTR2,
RAB2A, TBC1D15, SERINC1, ENPP4, BRMS1L, CD164, PNRC2, MED4, EIF4E2, CCNY, CLDND1, DAZAP2, NAB1, SASS6, CWC22, PRKAR1A, SELENOP, FMO4, MARCHF5, SLAIN2, PDCL, CCDC25, RAD17, IDS, CRTAP,
ZNF22, KLRA1P, RAC1, FAM8A1, HEBP1, BNIP2, FZD6, TDP2, OGFRL1, CLIC2, DYNC2LI1, CSGALNACT2, VPS26A, ATP6AP2, WIPF1, EMC2, NT5DC1, SPMIP4, IL13RA1, LRRCC1, ARL15, HECA, SELENOF, PPP3R1, SLC66A3,
RYK, UBE2V2, SBDS, SRI, STX2, BLZF1, ADH5, MKRN1, RGS10, NXT2, GPR160, WBP4, ERMAP, STX7, LPAR6, NMI, YWHAZ, SAP30L, RAB28, CCDC82, IFNAR1, ZNF25, RNF146, METTL14, USP12,
PWP1, VAMP3, CDV3, IKZF5, CCDC39, ANKRD49, FAM107B, TATDN1, UBE2R2, CALM1, UBE2V1, CCDC112, DTNBP1, POLR2K, DYNC1I2, EIF4E3, PEA15, TMEM254, WDR26, MOSMO, UBE2J1, PPP3CB, RP11-468E2.1, TMEM50A, DDX1,
GIPC2, EIF5, SRSF8, ANXA1, ZDHHC6, RALA, BCL2L2, FCHO2, CHURC1, SREK1IP1, CRYZL1, SLC35A1, AKIRIN2, CGGBP1, MIMS2, LAMTOR3, UBE2Q2, THAP12, POLR3GL, MDFIC, TRAPPC6B, UGP2, ITM2B, C21orf140, FANCL,
ARPC3, UFL1, PPP6C, RALB, ECM2, ANXA7, VPS29, SUMO2, RP11-673C5.1, USP14, SKP1, METTL4, BTG1, VAMP7, LZTFL1, BMI1, PCDHB4, LGALS8, DSTN, SRSF11, TEX26, ADGRL4, API5, ARL6IP6, JRKL,
SMIM30, RIOK3, PROS1, UBE2B, MAPRE1, TIA1, BDH2, TRMT13, ZBTB14, PJVK, DNAJA4, DORIP1, HLA-DMB, UPF3B, RAB6A, SHTN1, OSBPL9, NDUFA5, C1S, ANXA4, DEK, BECN1, MBD2, PABIR2, ADK

Transcription factor: JAZF1 (JAZF zinc finger 1)
